NOBOX (Homo sapiens): relations recorded in curated interaction databases

NOBOX interacts with C5orf22 (BioGRID) [PMID 33961781]; CCNJ (BioGRID) [PMID 33961781]; CDK2 (BioGRID) [PMID 33961781]; CDK5RAP2 (BioGRID) [PMID 33961781]; DHX32 (BioGRID) [PMID 33961781].